Organism: Mus musculus
Source: Alliance of Genome Resources curated wild-type expression
Aspect: anatomical structure

Genes expressed here (3):
- Irx1 (Iroquois homeobox 1): (TS19, RNA in situ) PMID:11520674
- Irx2 (Iroquois homeobox 2): (TS19, RNA in situ) PMID:11520674
- Isl1 (ISL1 transcription factor, LIM/homeodomain): (TS19, knock-in reporter) PMID:23906961

Structure: arytenoid swelling pre-cartilage condensation
Identifier: EMAPA:17387
Parent terms: is a pre-cartilage condensation; part of respiratory system
